Set: KMM-1
Species: Homo sapiens
Database: Enrichr library DepMap CRISPR GeneDependency CellLines 2023
Set type: genes whose CRISPR knockout reduces the fitness of a cancer cell line
Resource: https://depmap.org/

Genes (640):
AARS2, AASDHPPT, ABHD11, ACAD9, ADRM1, ADSS2, AGAP2, AGPAT1, AIFM1, AIP, AJUBA, AKIRIN1, ALDOC, ALG12, ALG9, ANG, ANKRD49, ANTXRL, AP3B1, AQP10, ARF6, ARHGEF40, ARID1A, ARID2, ARL5C,
ARL8B, ARMC10, ARMC5, ARMC6, ATAT1, ATIC, ATP1B3, ATP23, ATP2C1, ATP5ME, ATP5MG, ATP6V0A1, ATP6V0E1, BAG6, BCS1L, BLTP2, BRCA2, BRIP1, BRMS1, BRPF1, BTAF1, C17orf58, C1D, C1QBP, C1QTNF9,
C6orf136, C6orf47, CA5A, CACNB3, CAD, CARM1, CARS2, CASC3, CBFB, CCDC137, CCDC144A, CCDC22, CCDC74B, CCNC, CCND3, CD2BP2, CDC25A, CDC42SE1, CDCA3, CDK10, CDK5RAP3, CDK6, CEBPE, CENPP, CEP131,
CEP43, CEP97, CERS2, CFAP410, CHD8, CHKA, CHTOP, CHUK, CIART, CIMAP3, CIP2A, CIT, CLK2, CLPX, CNN2, CNOT2, CNPY2, COA3, COA5, COA6, COA7, COASY, COIL, COMMD3, COMMD8,
COQ2, COQ3, COQ7, COX11, COX19, COX4I1, COX5B, COX6B1, COX6C, COXFA4, CPD, CPOX, CR1L, CRYGD, CS, CSH2, CSTF2, CXCL2, CYC1, CYP2A13, DARS2, DAXX, DCPS, DDX1, DDX28,
DERL2, DHODH, DHX30, DLD, DLST, DNAAF5, DNAJB6, DNLZ, DOLK, DOT1L, DPH1, DPH2, DPH5, DPH6, DPM2, DPM3, DPY19L2, DPY30, DRAP1, EARS2, ECSIT, EED, EEFSEC, EFNA3, EFR3A,
EHMT2, EIF3K, EIF3L, EIF4E2, EIF5AL1, ELF2, ELL2, ELOA, ELOF1, EMC1, ENSA, EP300, EPC1, EPOP, FAAP100, FAF2, FAHD2A, FAM168A, FAM50A, FARS2, FASN, FASTKD4, FASTKD5, FBLIM1, FBXL18,
FBXO11, FCGR2B, FLCN, FLII, FOXK1, FOXRED1, FPGS, FURIN, GART, GATAD1, GATB, GATC, GET4, GFM1, GJA3, GLRX3, GLRX5, GNL1, GOLGA6B, GOLGA7, GOLGA8N, GPAT2, GPI, GPR179, GRSF1,
GTF3C6, GTPBP8, GZMH, H1-2, H2AC21, H2AC7, H2AC8, H2BC3, H3C4, H4C1, H4C5, H4C9, HAPLN2, HARS2, HEATR3, HEMK2, HEXIM1, HIC2, HIGD2A, HK2, HLA-DMA, HMGXB3, HNRNPA1, HNRNPA1L2, HNRNPA2B1,
HSD17B10, HSF1, HSP90AA1, HSPA14, HUS1, HYDIN, IBA57, IDH3A, IFITM2, IGF1R, IKBKG, IKZF3, IMMT, IMPDH2, INHBE, INTS14, IPPK, IRF4, IRS1, JPH4, KATNB1, KCTD10, KDM5C, KDM8, KIF18B,
KLHL11, KMT2D, KPNA2, KRABD5, KRT33A, KRT86, KRTAP4-3, KRTAP5-1, LAGE3, LAMTOR4, LARS2, LCE3A, LCMT1, LGALS9, LGALS9B, LIAS, LIPT1, LRRC37A3, LRRC37B, LSM12, LST1, LYPLA2, LYSET, MAF, MAF1,
MANF, MAP3K7, MAPK1, MAPRE1, MARCHF5, MARCHF6, MARCHF9, MBNL1, MBTPS2, MDC1, MED10, MED13L, MED15, MED16, MED19, MED23, MED24, MEF2C, MEN1, METTL1, METTL15, METTL17, MICB, MICOS10, MIPEP,
MLX, MMGT1, MOG, MORF4L1, MPHOSPH8, MPIG6B, MPV17L2, MRM2, MRM3, MRPL12, MRPL15, MRPL16, MRPL17, MRPL18, MRPL20, MRPL23, MRPL24, MRPL3, MRPL40, MRPL46, MRPL47, MRPL48, MRPL50, MRPL58, MRPL9,
MRPS15, MRPS18B, MRPS25, MRPS26, MRPS28, MRPS6, MRPS7, MRPS9, MTA2, MTCH2, MTFMT, MTG1, MTHFD1, MTRF1L, MTRFR, MZF1, MZT2A, NAMPT, NCDN, NCOA4, NDUFA1, NDUFA10, NDUFA13, NDUFA2, NDUFA6,
NDUFA8, NDUFAF3, NDUFAF4, NDUFAF7, NDUFB11, NDUFB2, NDUFB4, NDUFB5, NDUFB6, NDUFB8, NDUFC1, NDUFS1, NDUFS2, NDUFS7, NDUFV1, NDUFV2, NECTIN4, NFE2L3, NFKB1, NFU1, NIPBL, NISCH, NMNAT1, NONO, NPEPPS,
NPM3, NR2C2AP, NRAS, NSMCE1, NSUN2, NSUN4, NUP188, NUTM2A, NXT1, OGA, OR10C1, OR10G2, OR1E2, OR4K1, OR4N2, OR5AU1, OR6C6, OST4, OTUD5, OXSM, PAGR1, PARL, PAXIP1, PBX2, PC,
PDCD6, PDCD6IP, PDE12, PDHA1, PDHB, PDS5A, PDSS1, PDZK1, PEAR1, PET117, PFAS, PGLS, PGM3, PHF12, PIK3CA, PIK3R4, PIM2, PITRM1, PKP2, PLAGL2, PM20D1, PMM2, POC1A, POLG, POLR2M,
POM121, PPA2, PPCDC, PPIH, PPP1R18, PPP2R2A, PRDM1, PRKAG1, PRKRIP1, PRORP, PRR3, PRRC2A, PRUNE1, PSMB11, PSMG1, PSORS1C2, PTBP1, PTCD1, PTDSS1, PTMS, PTP4A2, PTTG1, PYM1, PYURF, QRSL1,
RAB7A, RAF1, RANBP1, RARS2, RASA4, RBBP7, RBM10, RBM15, RBM23, RBSN, RCC1L, RCOR2, REC8, RELA, RELB, RFK, RFX5, RHBDF1, RHOXF2, RHOXF2B, RICTOR, RING1, RMI2, RMND1, RNF168,
RNF31, RNF40, RPIA, RPRD1B, RPRD2, RPUSD3, RPUSD4, RRAGA, RTN4IP1, RUNX1, SAP130, SCAF4, SCNM1, SCO2, SCYL1, SDHA, SDHAF1, SDHB, SEPHS2, SEPSECS, SETDB1, SFR1, SGPP1, SHOC2, SIK3,
SINHCAF, SIRT7, SLC16A1, SLC1A5, SLC20A1, SLC25A1, SLC25A26, SLC25A38, SLC25A5, SLC25A51, SLC2A1, SLC30A9, SLC31A1, SLC4A7, SLC7A5, SMAD7, SMARCA4, SMARCC1, SMARCD1, SMPD4, SMS, SNX27, SP1, SPAG5, SSR2,
STAG2, STEEP1, STK11, STN1, STRIP1, STT3A, STX4, STXBP3, SUPT20H, SUPT7L, SUZ12, SVBP, SYNCRIP, TADA1, TADA2A, TADA2B, TAF5L, TAFAZZIN, TAP1, TBC1D28, TCF19, TCF3, TEDC1, TEFM, TEN1,
TFB1M, TGFBRAP1, THAP5, TIMM8A, TIMMDC1, TIPRL, TKT, TLCD1, TMEM201, TMEM97, TMSB10, TMX1, TNXB, TOR1AIP2, TOX4, TPK1, TRAF2, TRAF5, TRAF6, TRAPPC6A, TRIM28, TRIM43, TRIM61, TRIR, TRIT1,
TRMT10C, TRMT61A, TRNAU1AP, TRUB2, TSC2, TSPAN31, TSPYL5, TSSK4, TUBB4B, TUBE1, TUFM, TWF1, TWNK, TXNRD1, UBA5, UBALD2, UBE2A, UBE2G2, UBE2J2, UBE2K, UBE2S, UBE2V1, UBE4B, UBR5, UFL1,
UFM1, UMPS, UQCC1, UQCC2, UQCC3, UQCR10, UQCRB, UQCRQ, UROS, USE1, USP18, USP24, USP32, UTP14A, VKORC1L1, VPS16, VPS29, VPS39, VPS52, VPS54, VTI1B, WAC, WARS2, WASHC2C, WASHC3,
WASHC5, WHR1, XRCC2, YPEL1, ZDHHC5, ZEB1, ZFAT, ZMYND8, ZNF217, ZNF273, ZNF281, ZNF284, ZNF322, ZNF468, ZNF592
